Organism: Candida albicans SC5314
Source: Gene Ontology annotations
Aspect: molecular function
Evidence codes: IEA electronic annotation

Genes annotated directly (1):
- OPT1 (oligopeptide transporter): enables, IEA

GO term: tetrapeptide transmembrane transporter activity
Enables the transfer of tetrapeptide from one side of a membrane to the other.
Identifier: GO:1901584
Parent terms: is a oligopeptide transmembrane transporter activity
